Organism: Homo sapiens
Source: GenCC gene-disease validity submissions

Genes (1):
- LIFR (LIF receptor subunit alpha): definitive (autosomal recessive, Natera)

Disease: Stuve-Wiedemann syndrome
Identifier: MONDO:0031280
